# abnormal aortic valve morphology

Organism: Rattus norvegicus
Source: Rat Genome Database, Mammalian Phenotype annotations

any structural anomaly of the valve between the left ventricle and the ascending aorta which prevents backflow into the left ventricle, and contains three cusps, the posterior (non-coronary), right anterior and left anterior cusps, attached to an outer fibrous ring (annulus)

Genes whose perturbation gives this phenotype (1):
- Lepr (leptin receptor): PMID:32710530

Identifier: MP:0002747
Synonyms: abnormal aortic semi-lunar valve morphology; abnormal aortic semilunar valve morphology; abnormal left arterial valve morphology; abnormal left semi-lunar valve morphology; abnormal left semilunar valve morphology; abnormal left ventriculoarterial junction morphology
Parent terms: is a abnormal semilunar valve morphology; is a abnormal heart left ventricle outflow tract morphology
